ROR2 (ROR family WNT receptor 2)
Homo sapiens, KEA3, GTEx.coexp library

Content: genes co-expressed with the kinase across GTEx samples

Co-expressed genes (299):
ABL1, ACTG2, ACTN1, ADAM33, ADAMTS9-AS1, ADGRA2, ADH5, ADRB3, AFAP1, ANGPTL1, ANKFY1, ANKS1A, ANTXR2, ARHGEF25, ARHGEF26, ARMC9, ATF4, ATL2, ATP2B4, BAG2, BCHE, BCL9, BMP3, BMPR1A, BNC2,
BOC, BTC, CAB39L, CACNA1C, CACNA1H, CACNB2, CALD1, CBY1, CC2D2A, CCDC102A, CCDC69, CCDC9B, CDK8, CDON, CHRDL2, CHRM2, CHRM3, CLMP, CNN1, COL24A1, COL4A5, COL4A6, COL5A1, COL6A1, COL6A2,
COMMD6, CORO1C, CRISPLD2, CSRP1, CTDSP2, DAPK3, DCHS1, DCP1B, DDR2, DENND2B, DES, DHX35, DIP2C, DIP2C-AS1, DISP1, DIXDC1, DMPK, DORIP1, DPT, DPYSL3, DVL3, EBF4, EFEMP2, EMILIN1, EML1,
EPHA7, F2RL2, FBXL22, FBXO30, FENDRR, FERMT2, FNBP1, FOXF1, FOXF2, FOXP1, FOXP2, FZD7, GAS1RR, GJC1, GLB1L2, GLI2, GLI3, GLP2R, GOLPH3, GPC4, GPR161, GPRACR, GTF2A1L, GUCY1A1, HAND1,
HAND2, HAND2-AS1, HIF3A, HMCN2, HOXA2, HOXA3, HOXA4, HOXB-AS3, HOXB2, HOXB3, HOXB4, HOXD10, HOXD11, HOXD13, HS1BP3, HTR2B, ILK, INAFM2, INPPL1, ITGA1, JCAD, JMY, JPH2, KANK2, KCNMA1,
KCNMB1, KCNQ4, KIAA0753, KIF7, KITLG, KLHL23, KLHL42, LAMA4, LBR, LIMS2, LINC01082, LINC01475, LINC01581, LINC01695, LINC01797, LINC01798, LINC01799, LINC02268, LMOD1, LPP, LRCH2, LRRN4CL, LSM11, LZTS2, MAB21L2,
MAF1, MAMDC2, MANBAL, MAP3K20, MARVELD1, MASP1, MED22, MEIS1, MEIS2, METTL24, MID1, MLXIP, MRGPRD, MRGPRF, MRGPRF-AS1, MSRB3, MXRA7, MYADM, MYH11, MYL6, MYL9, MYLK, MYOCD, NEK9, NFATC4,
NIBAN1, NID1, NKX2-3, NKX3-2, NME4, NRP2, NSMCE4A, NT5DC3, NTN1, NTSR1, NXN, OLFML2A, PACERR, PALLD, PARVA, PBX1, PBX3, PDE5A, PDLIM4, PDLIM7, PDZRN3, PDZRN4, PGM5, PGM5-AS1, PIEZO1,
PKIG, PLA2G2C, PLA2G4A, PLEKHO1, PPP1R12A, PPP1R12B, PPP1R12C, PRICKLE2, PRUNE2, PTBP2, PTGFRN, PTGS1, PTMS, QRFP, RAB23, RAB34, RANBP3, RAP1A, RBPMS, RBPMS2, REXO2, RGS2, RNF150, RNF216, RNF216-IT1,
RRP8, RSPO3, RYK, SACK1D, SAE1, SAXO6, SCMH1, SELENOM, SEMA3A, SEMA3C, SEMA3E, SERTAD4-AS1, SETBP1, SETD1B, SIX5, SLMAP, SMARCE1, SMC2-DT, SMIM28, SMTN, SNAPC2, SORBS1, SPOP, SRF, SSC5D,
STON1, STON1-GTF2A1L, SVIL, SYDE1, SYDE2, SYNM, SYNPO2, TACR2, TBC1D1, TCEAL4, TEAD2, TEAD3, TES, TGFB1I1, THG1L, THUMPD1, TIPE1, TLN1, TMEM200B, TMEM252, TNRC18, TOR1AIP1, TPCN2, TPM1, TRIOBP,
TRMT61A, TSHZ3, TSPAN18, TSPAN2, TTC23, TTC28, TTC28-AS1, TUBB6, UBE2Q2, UBXN10, UNC45A, USP12, USP3-AS1, VCL, VEZF1, VIP, WDR1, WLS, WNT5B, WWTR1, ZC4H2, ZEB1, ZNF219, ZNF503
